Organism: Bos taurus
Source: Gene Ontology annotations
Aspect: cellular component
Evidence codes: IBA biological aspect of ancestor; IEA electronic annotation

Genes annotated directly (2):
- CACHD1 (cache domain containing 1): part of, IBA
- CACNA2D3: part of, IBA

Genes annotated directly: part of, IEA (12):
- CACNA1A
- CACNA1B
- CACNA1D
- CACNA1E
- CACNA1I
- CACNA1S
- CACNA2D1
- CACNB4
- CACNG1
- CACNG2
- CACNG4
- STAC3 (SH3 and cysteine rich domain 3)

Genes annotated directly: part of, IEA; IBA (6):
CACNA1C CACNA1F CACNA1G CACNB1 CACNB2 CACNB3

Further genes annotated to more specific terms (17):
CATSPERE CACNG7 CACNG6 RYR2 CATSPER3 CATSPER4 CATSPER2 FKBP1A HSPA2 CATSPERZ CATSPERH CATSPERD RYR1 CATSPER1 CATSPERG CATSPERB EFCAB9

GO term: voltage-gated calcium channel complex
A protein complex that forms a transmembrane channel through which calcium ions may pass in response to changes in membrane potential.
Identifier: GO:0005891
Synonyms: voltage gated calcium channel complex; voltage-dependent calcium channel complex; voltage-sensitive calcium channel complex
Parent terms: is a calcium channel complex; is a plasma membrane protein complex
Child terms with annotated genes: CatSper complex (12); ryanodine receptor complex (3); L-type voltage-gated calcium channel complex (8)
